Organism: Rattus norvegicus
Source: Gene Ontology annotations
Aspect: biological process
Evidence codes: IEA electronic annotation; ISO sequence orthology; ISS sequence or structural similarity

Genes annotated directly (1):
- Hpgd (15-hydroxyprostaglandin dehydrogenase): involved in, ISS; IEA; ISO

GO term: regulation of prostaglandin catabolic process
Any process that modulates the frequency, rate or extent of prostaglandin catabolic process.
Identifier: GO:1905828
Synonyms: regulation of prostaglandin breakdown; regulation of prostaglandin catabolism; regulation of prostaglandin degradation
Parent terms: is a regulation of lipid catabolic process
Regulates: regulates prostaglandin catabolic process
